# BRISC complex

Organism: Homo sapiens
Source: HGNC gene groups

The BRCC36 isopeptidase complex (BRISC) is a Deubiquitinating enzyme (DUB) that is specific for lysine 63-linked ubiquitin hydrolysis. The BRISC complex regulates the assembly of the mitotic spindle by deubiquitinating the essential spindle assembly factor nuclear mitotic apparatus (NuMA).   References: PMID:19214193, PMID:20656689, PMID:22974638.

Members (4):
- BABAM2 (BRISC and BRCA1 A complex member 2)
- BABAM1 (BRISC and BRCA1 A complex member 1)
- ABRAXAS2 (abraxas 2, BRISC complex subunit)
- BRCC3 (BRCA1/BRCA2-containing complex subunit 3)

Identifier: HGNC group 1375
